cation transport
Danio rerio, FishEnrichr library Phenotype GeneRIF Predicted zscore

Set type: genes predicted for the term from their co-expression with genes already linked to it

Genes (63):
daam1a, smad3b, ttll3, bbs1, odad3, uspl1, aqp4, unc119a1, gsdf, stk36, atp1b1a, hs3st1l2, oc90, cdx1b, kitb, kcnip3b, fgf20a, bdnf, fxyd3, emx2, ncln, foxj1a, foxg1a, opn4.1, dnaaf4,
rbp3, daw1, hsp90aa1.2, cobl, pcdh15a, kif17, myo6b, clcn2b, piwil1, chrna6, cdc14aa, cetn4, ildr1b, map1b, ift38, bbs7, dmrt1, esrra, mul2, sycp1, fam49a, cfap298, nqo1, dzip1l, dnaaf11,
ift56, cfap53, nek8, guca1ab.1, pdcd4b, ift88, cdkl1, drc4, gnb1a, myo1ea, canx, inaa, ahi1
